# SJSA-1

Organism: Homo sapiens
Source: Enrichr library DepMap CRISPR GeneDependency CellLines 2023
Set type: genes whose CRISPR knockout reduces the fitness of a cancer cell line
Resource: https://depmap.org/

Genes (254):
LRRC37A2, THAP12, KRTAP21-1, TIMM50, POLR1G, KRT1, PSMG1, RPS10, TMEM167A, SGO2, NUP35, TRMT6, ZW10, TSEN34, CCDC184, RELA, DPH2, TPRKB, ANAPC13, NME2, C18ORF21, B4GALNT1, AVIL, TIGD3, DDIT3,
ARHGAP9, MTIF2, PCNX3, TSPAN31, EEF1AKMT3, BRCA2, TAF4, HNRNPA1L2, PPA2, DNLZ, UBE3B, AMY2A, CYP27B1, LENG8, ATP23, EEFSEC, NKAPD1, H2BC3, PFDN4, PRCC, FIS1, LCE2C, GOLT1B, TAFAZZIN, INHBC,
MZT2A, TAF13, PNISR, C3orf38, PRB2, AIFM1, CFDP1, DPH1, ODR4, KDM8, IER3IP1, SRRM2, OR4D9, RTRAF, MAPK1, EIF5B, CCDC43, SEPSECS, FBXO42, OS9, H3-4, CDS2, AGAP9, GOLGA6B, YEATS2,
USP17L10, RRP36, PARN, HEATR3, UBR5, RTTN, ATXN10, PIP4K2C, CWC25, ADRM1, DTX3, IMMT, MPHOSPH6, GLMN, IGF1R, DOLPP1, NIPBL, GLI1, DAXX, UFSP2, TSC22D2, CSH2, CTDSP2, KRT3, OR4N2,
HSF1, NAF1, NPM1, PITRM1, ACD, LARP1, BRAT1, MBTD1, ORC3, SNRNP48, PTBP1, DDX1, NSMCE4A, ENO1, WDR36, ASB8, ZNF217, UBE2S, TXNRD1, RPL36A, BET1, LTA4H, NRAS, SCYL1, UTP14A,
HAL, SVBP, CCDC6, ZNHIT1, ADAT3, ARPC2, CTC1, RPRD1B, KRT76, TMEM242, LAGE3, SMG1, INHBE, ZZZ3, RNF40, SELPLG, POT1, MRE11, TADA3, VEZT, GOLGA8N, UFM1, CHTF8, ADAT2, BARD1,
RPL35A, KRT77, INTS4, TRIP13, FAM50A, TBC1D10C, KDSR, H2AC7, DCTN1, RPL6, EXOC4, EEF1A1, OR7G2, RPL15, TUBD1, TEN1, TAF3, ATAD5, NR2C2AP, WWTR1, EHMT2, UBA5, REV3L, CDIN1, MBD6,
NSMCE2, ARMC5, RANBP3, TEDC2, UFL1, WDR4, RRN3, OR10AD1, METTL1, PRDM10, C1D, ZNF605, GPI, TMEM119, AASDHPPT, EIF3L, KIF5A, SHOC2, RPL21, RFC1, SNRPA, MCMBP, EIF3K, OR4K1, GOLGA8R,
IRS2, TIMM8A, RPSA, MED7, CCDC12, RPL7L1, LRRC37A3, TRMT61A, CCER1, USP17L13, RPL23A, ZNRD2, MAP4K2, LSM12, OR10T2, TLN1, KRAS, KRT79, DOLK, LENG1, AGAP2, PTK2, WDR70, WDR73, SUMO2,
OST4, PC, ZMYND8, RPP25L, HMGA2, ZFC3H1, HSPA14, NSMCE1, RPL13A, TAF1D, SNRPD3, UFC1, MUS81, FERMT2, ZNF593, POLR3D, CPM, RPS2, DRAP1, TSFM, PSTK, PNKP, WAPL, GGT1, GOLGA6L6,
CUL2, LMNB1, C9orf78, CXXC1
